Organism: Xenopus tropicalis
Source: Gene Ontology annotations
Aspect: cellular component
Evidence codes: IBA biological aspect of ancestor; IEA electronic annotation

Genes annotated directly (1):
- tti2 (TELO2 interacting protein 2): part of, IEA; IBA

GO term: TTT Hsp90 cochaperone complex
A Hsp90 cochaperone complex acting as an adapter between Hps90 and its substrates, members of the PIKK kinase family.
Identifier: GO:0110078
Synonyms: Tel2-Tti1-Tti2; TELO2-TTI1-TTI2; Triple T complex; TTT complex
Parent terms: is a protein-containing complex
